transcription preinitiation complex assembly
Nakaseomyces glabratus CBS 138, Gene Ontology annotations

The formation of a large multiprotein-DNA complex that self-assembles on gene promoter through the sequential recruitment of the general initiation factors that compose the preinitiation complex (PIC). The PIC engages the RNA polymerase on its DNA template strand and sparks polymerization of the first few RNA nucleotides.

Identifier: GO:0070897
Synonyms: DNA-dependent transcriptional preinitiation complex assembly; DNA-templated transcriptional preinitiation complex assembly
Parent terms: is a protein-DNA complex assembly; part of DNA-templated transcription initiation
Child terms with annotated genes: RNA polymerase I preinitiation complex assembly (1)
Aspect: biological process
Evidence codes: IEA electronic annotation

Genes annotated directly (2):
- CAGL0K07964g: acts upstream of or within, IEA
- CAGL0F08151g: acts upstream of or within, IEA

Further genes annotated to more specific terms (1):
CAGL0D03410g
